Transcription factor: TCFL5 (transcription factor like 5)
Species: Homo sapiens
Database: TFLink, small-scale evidence

Targets (1):
- CD2 (CD2 molecule): electrophoretic mobility shift assay, inferred by curator [HTRI, TRRUST]; PMID 29087512, 12923186, 22900683
